Gene set: PMC6917332-ACR2-1-657-s003.csv--Up-regulated Genes In Both Muscle And Skin
Species: Homo sapiens
Database: Enrichr library Rummagene signatures
Study: PMC6917332
Set type: gene sets mined from supplementary tables of open-access papers
Resource: https://rummagene.com/

Labelled up (101):
IFI44 CCL2 GBP2 UBA7 C1QA IFIH1 RSAD2 BIRC3 IRF7 TNFAIP6 LAMP3 APOBEC3H WARS1 C1R NMI IDO1 IRF9 TNFSF10 CCL8 UBD APOL2 CXCL9 LCP2 APOBEC3D IFITM1
APOL1 PARP12 GBP3 IRF1 SRGN RTP4 TRANK1 DDX60 APOBEC3G BST2 SLC15A3 TYROBP MS4A4A PYHIN1 TLR3 TAP1 IFI27L1 ISG20 MX2 IFI35 CTSS IFI27L2 NT5E HERC6 GBP1
C1QB IFIT2 SCO2 CCL5 SECTM1 IFIT1B CFB TMEM140 XAF1 OAS3 LGALS3BP APOBEC3F CCR1 MX1 MS4A6A OASL CXCL10 FPR2 ISG15 GIMAP4 PSMB9 TRIM21 SP100 VCAM1 IFI27
OAS1 APOBEC3B PLA1A SAMHD1 MS4A4E IFI30 IFIT1 IFIT3 SP110 CXCL13 PLSCR1 CD163 RIGI LY6E OAS2 EIF2AK2 STAT1 PLAC8 FPR3 IFITM3 CXCL11 MNDA MS4A6E MYD88 IFI44L
LAP3
